GO0008137 nadh dehydrogenase ubiquinone activity
Homo sapiens, miEAA, miRWalk GO mature

microRNAs (39):
hsa-let-7a-5p, hsa-let-7b-5p, hsa-let-7e-5p, hsa-miR-1-3p, hsa-miR-100-5p, hsa-miR-10a-5p, hsa-miR-1226-3p, hsa-miR-125a-5p, hsa-miR-125b-2-3p, hsa-miR-128-3p, hsa-miR-1296-5p, hsa-miR-132-3p, hsa-miR-145-5p, hsa-miR-147b-3p, hsa-miR-16-5p, hsa-miR-17-3p, hsa-miR-186-5p, hsa-miR-18a-3p, hsa-miR-193b-3p, hsa-miR-19b-3p, hsa-miR-221-3p, hsa-miR-26b-5p, hsa-miR-27b-3p, hsa-miR-30a-5p, hsa-miR-320a-3p,
hsa-miR-324-5p, hsa-miR-328-3p, hsa-miR-455-3p, hsa-miR-484, hsa-miR-505-5p, hsa-miR-590-3p, hsa-miR-615-3p, hsa-miR-671-5p, hsa-miR-7-5p, hsa-miR-744-5p, hsa-miR-769-3p, hsa-miR-92a-3p, hsa-miR-940, hsa-miR-99a-5p
